Organism: Homo sapiens
Source: ChEA3 tissue library, hematopoietic
Content: genes co-expressed with the factor in samples of this tissue

Co-expressed genes (300):
GOT2P3, RPL5P24, RP11-498M14.1, AC109829.1, F2, HMGN1P37, CHCHD4P2, PTGES3P4, NPM1P29, RP11-195E2.1, GTF3AP2, PSMB4, ZNF256, RP11-262H14.11, RPS26P43, ZSCAN16, FAM171B, NIPA2P5, EIF4EP4, P2RY12, RP11-204M4.2, RP11-728D14.6, NAA15, KRTAP19-1, AF003529.2,
FABP5P14, MS4A5, SEM1P1, RPL29P14, RP11-166O4.4, AC011043.1, CCT6A3P, SACK1F, ENDOD1, CH17-39B16.1, NUS1P4, VIRMA, CYCSP46, CRACR2A, AC011225.1, HIGD1AP15, RP11-177N22.2, VN1R17P, FAM153A, MYLKP1, AC104843.4, RP11-111F5.2, LRRC37A3, CTRL, AL772307.1,
NPM1P9, TCERG1, RP11-466F5.4, RP11-298A10.1, RP4-654C18.1, TRAJ40, AHCTF1, FBXW4P1, KB-1907C4.2, CCSER1, EP300, HMGN5, RP11-369G6.2, WDR19, LL0XNC01-16G2.1, CIAO2AP2, NPIPP1, FAM13A, XXBAC-BCX105D18.9, OMA1, GOLGA5, CUL2, LHX3, CDK17, RPS29P2,
MIS12, RP11-134K1.2, FANCC, AKAP5, DDX56, LRRC75A, SCO1, MRPS25, RP4-753D5.3, ALG1L8P, GUSBP12, CDKAL1, HIGD1AP12, RPL7L1P9, SKP1, FRYL, RPS3AP47, RP11-125F14.2, RP11-572P18.1, ZNF644, PMM1, PHB1P1, RPL12P28, BP-2168N6.3, LRRC71,
RP1-57E3.1, CRYGGP, TOM1L1, CIAPIN1, RP11-671M22.4, CTD-2007H13.1, BNIP3P28, BTF3P6, CWC27, CILK1, RP11-546B8.3, PLAA, HSPD1P10, ZNF317P1, RP11-429P7.1, PPT2, CTD-2206N4.1, PIP5K1B, STAM, GOLGA2P5, RPL29P2, VPS72, GDPD1, SIKE1, TMEM14C,
RP11-415I12.1, ZNF563, TRMO, GAPDHP75, NPM1P24, RP11-549A6.1, GPR75, HNRNPA1P34, RPP40, XYLB, EXOC4, MPI, SHANK2, HLA-DPB2, HDX, ELF5, RP11-65B23.3, TAS2R15P, BRI3BPP1, ARID2, RPL7P9, RPL12P37, SLC12A2, MYOT, CTAGE13P,
ABHD14B, ZBTB20, SUMO1, RP11-266L9.1, H2AZP5, HES5, AC093106.4, EAPP, GOLGA6L5P, AC006548.19, AMD1P3, CENPBD2P, ASAP3, RMDN2, AC097523.1, STAM2, KLC3, WTAP, EFCAB14P1, NPM1P50, CCDC171, FANCD2, RP11-560B16.5, TMEM14B, NPM1P46,
RPL21, ZNF236, WWOX, RNF222, ZNF181, PA2G4P4, PLXDC1, FBXW12, BCRP8, ZNF214, RP3-452M16.1, SAPCD1, GPR3, CEP63, CLDN16, CDC42BPA, SHE, CENPC, EIF2AK3, RABL2B, AC008565.1, HMGB3P7, MLPH, PON2, NPM1P39,
ZC3H12B, CA5B, CYP2J2, SPTLC1P2, FAM78B, RP5-988G15.1, ZNF311, FAM204BP, NPM1P48, CHRNA2, RP13-313G19.2, RP11-251G23.2, CTD-2651B20.4, CTRC, PHB1P20, B4GALNT2P1, THAP6, PKIG, AK7, THAP5, ATP5PDP2, TXNDC9, C1QL2, PMF1-BGLAP, RP11-561G1.3,
LARP4B, APOM, SRPRB, SLC25A32, ZNF850, MTND2P24, NCK1, AC243945.1, DNAJC28, EIF1AY, SMIM24, NMNAT3, USP9YP3, RPL7AP26, HMGB1P32, UPK1B, RP11-287J9.1, PAPLN, MAP4K3, AC123900.2, NPM1P36, GLB1L, MRPL11, HDAC6, SAA2,
DPPA3, CTD-2272G21.2, CISD2, MTMR3, EEF1B2P6, UVSSA, RPS6KB1, TP53BP1, RP11-27M5.1, C8G, AGBL3, RP11-91I11.1, MRPS22, RP11-334A14.2, ZNF605, RTCA, UROD, RP11-358L22.2, RP11-447H19.1, NEK4, SAMD8, HSF2, VN1R108P, ZNF280B, TRBV10-3,
Z97634.3, RNMT, ZNF880, SETP4, SNAPIN, RP11-23E10.4, RPL23A, RPL3, C2orf76, RPL7, ABCB6, R3HDM1, SULT2A1, HMGB1P48, GOLGA6L10, TEN1-CDK3, KRT18P57, MRPS9, SET, PHTF1, RP11-367J7.4, OCIAD2, RP11-486M3.3, DHRS3, RP11-1275J23.3

Transcription factor: TOPORS (TOP1 binding arginine/serine rich protein, E3 ubiquitin ligase)
